microRNA set: complement component C4b binding (GO:0001855)
Species: Homo sapiens
Database: miEAA, GO Annotations indirect mature

microRNAs (1):
hsa-miR-183-5p
